Microtus agrestis: curated Gene Ontology annotations
Source: UniProt-GOA
Evidence codes: ISS sequence or structural similarity

protein binding (molecular function, GO:0005515)
- Tgfb1 (Transforming growth factor beta-1 proprotein): enables, ISS

type I transforming growth factor beta receptor binding (molecular function, GO:0034713)
- Tgfb1: enables, ISS

type II transforming growth factor beta receptor binding (molecular function, GO:0005114)
- Tgfb1: enables, ISS

type III transforming growth factor beta receptor binding (molecular function, GO:0034714)
- Tgfb1: enables, ISS

ATP biosynthetic process (biological process, GO:0006754)
- Tgfb1: involved in, ISS

cell-cell junction organization (biological process, GO:0045216)
- Tgfb1: involved in, ISS

cellular response to transforming growth factor beta stimulus (biological process, GO:0071560)
- Tgfb1: involved in, ISS

chondrocyte differentiation (biological process, GO:0002062)
- Tgfb1: involved in, ISS

extracellular matrix assembly (biological process, GO:0085029)
- Tgfb1: involved in, ISS

extrinsic apoptotic signaling pathway (biological process, GO:0097191)
- Tgfb1: involved in, ISS

hematopoietic progenitor cell differentiation (biological process, GO:0002244)
- Tgfb1: involved in, ISS

hyaluronan catabolic process (biological process, GO:0030214)
- Tgfb1: involved in, ISS

negative regulation of DNA-templated transcription (biological process, GO:0045892)
- Tgfb1: involved in, ISS

negative regulation of blood vessel endothelial cell migration (biological process, GO:0043537)
- Tgfb1: involved in, ISS

negative regulation of cell cycle (biological process, GO:0045786)
- Tgfb1: involved in, ISS

negative regulation of cell growth (biological process, GO:0030308)
- Tgfb1: involved in, ISS

negative regulation of cell population proliferation (biological process, GO:0008285)
- Tgfb1: involved in, ISS

negative regulation of cell-cell adhesion mediated by cadherin (biological process, GO:2000048)
- Tgfb1: involved in, ISS

negative regulation of epithelial cell proliferation (biological process, GO:0050680)
- Tgfb1: involved in, ISS

negative regulation of fat cell differentiation (biological process, GO:0045599)
- Tgfb1: involved in, ISS

negative regulation of gene expression (biological process, GO:0010629)
- Tgfb1: involved in, ISS

negative regulation of hyaluronan biosynthetic process (biological process, GO:1900126)
- Tgfb1: involved in, ISS

negative regulation of macrophage cytokine production (biological process, GO:0010936)
- Tgfb1: involved in, ISS

negative regulation of myoblast differentiation (biological process, GO:0045662)
- Tgfb1: involved in, ISS

negative regulation of skeletal muscle tissue development (biological process, GO:0048642)
- Tgfb1: involved in, ISS

phosphate-containing compound metabolic process (biological process, GO:0006796)
- Tgfb1: involved in, ISS

positive regulation of SMAD protein signal transduction (biological process, GO:0060391)
- Tgfb1: involved in, ISS

positive regulation of blood vessel endothelial cell migration (biological process, GO:0043536)
- Tgfb1: involved in, ISS

positive regulation of cell migration (biological process, GO:0030335)
- Tgfb1: involved in, ISS

positive regulation of cell population proliferation (biological process, GO:0008284)
- Tgfb1: involved in, ISS

positive regulation of chemotaxis (biological process, GO:0050921)
- Tgfb1: involved in, ISS

positive regulation of collagen biosynthetic process (biological process, GO:0032967)
- Tgfb1: involved in, ISS

positive regulation of epidermal growth factor receptor signaling pathway (biological process, GO:0045742)
- Tgfb1: acts upstream of, ISS

positive regulation of epithelial to mesenchymal transition (biological process, GO:0010718)
- Tgfb1: involved in, ISS

positive regulation of fibroblast migration (biological process, GO:0010763)
- Tgfb1: involved in, ISS

positive regulation of interleukin-17 production (biological process, GO:0032740)
- Tgfb1: involved in, ISS

positive regulation of isotype switching to IgA isotypes (biological process, GO:0048298)
- Tgfb1: involved in, ISS

positive regulation of protein import into nucleus (biological process, GO:0042307)
- Tgfb1: involved in, ISS

positive regulation of protein metabolic process (biological process, GO:0051247)
- Tgfb1: involved in, ISS

positive regulation of protein-containing complex assembly (biological process, GO:0031334)
- Tgfb1: involved in, ISS

positive regulation of superoxide anion generation (biological process, GO:0032930)
- Tgfb1: involved in, ISS

positive regulation of transcription by RNA polymerase II (biological process, GO:0045944)
- Tgfb1: involved in, ISS

receptor catabolic process (biological process, GO:0032801)
- Tgfb1: involved in, ISS

response to cholesterol (biological process, GO:0070723)
- Tgfb1: involved in, ISS

response to estradiol (biological process, GO:0032355)
- Tgfb1: involved in, ISS

response to progesterone (biological process, GO:0032570)
- Tgfb1: involved in, ISS

response to wounding (biological process, GO:0009611)
- Tgfb1: involved in, ISS

salivary gland morphogenesis (biological process, GO:0007435)
- Tgfb1: involved in, ISS

transforming growth factor beta receptor signaling pathway (biological process, GO:0007179)
- Tgfb1: involved in, ISS

blood microparticle (cellular component, GO:0072562)
- Tgfb1: located in, ISS

cell surface (cellular component, GO:0009986)
- Tgfb1: located in, ISS

cytoplasm (cellular component, GO:0005737)
- Tgfb1: located in, ISS

extracellular region (cellular component, GO:0005576)
- APOC2 (Apolipoprotein C-II): located in, ISS
- Tgfb1: located in, ISS

nucleus (cellular component, GO:0005634)
- Tgfb1: located in, ISS
